GO0048009 insulin like growth factor receptor signaling pathway
Homo sapiens, miEAA, miRWalk GO mature

microRNAs (80):
hsa-let-7d-5p, hsa-miR-335-5p, hsa-miR-877-5p, hsa-miR-1271-5p, hsa-miR-877-3p, hsa-miR-92b-3p, hsa-miR-302a-3p, hsa-miR-222-3p, hsa-miR-204-5p, hsa-miR-149-5p, hsa-miR-143-3p, hsa-let-7e-5p, hsa-miR-29b-3p, hsa-miR-455-3p, hsa-miR-128-3p, hsa-miR-383-5p, hsa-miR-20b-5p, hsa-miR-122-5p, hsa-miR-138-5p, hsa-miR-302c-3p, hsa-miR-133b, hsa-miR-423-5p, hsa-miR-155-5p, hsa-miR-100-5p, hsa-miR-376c-3p,
hsa-miR-7-5p, hsa-miR-16-5p, hsa-miR-27a-3p, hsa-miR-26b-5p, hsa-miR-181a-5p, hsa-miR-196a-5p, hsa-miR-139-5p, hsa-miR-376a-3p, hsa-miR-217-5p, hsa-miR-96-5p, hsa-miR-223-3p, hsa-miR-744-5p, hsa-miR-505-3p, hsa-miR-30a-5p, hsa-miR-193b-3p, hsa-miR-497-5p, hsa-miR-320a-3p, hsa-miR-99a-5p, hsa-miR-152-3p, hsa-miR-181b-5p, hsa-miR-182-5p, hsa-miR-657, hsa-miR-21-5p, hsa-miR-375-3p, hsa-miR-615-3p,
hsa-miR-185-5p, hsa-miR-125b-5p, hsa-miR-130b-3p, hsa-miR-484, hsa-miR-221-3p, hsa-miR-18b-5p, hsa-miR-296-3p, hsa-miR-324-5p, hsa-let-7a-5p, hsa-miR-9-5p, hsa-miR-92a-3p, hsa-miR-29a-3p, hsa-miR-29c-3p, hsa-miR-30c-5p, hsa-miR-451a, hsa-miR-192-5p, hsa-miR-183-5p, hsa-miR-215-5p, hsa-miR-145-5p, hsa-miR-34a-5p, hsa-miR-17-5p, hsa-miR-302d-3p, hsa-miR-423-3p, hsa-miR-18a-5p, hsa-miR-302b-3p,
hsa-miR-126-3p, hsa-miR-194-5p, hsa-miR-149-3p, hsa-miR-148a-3p, hsa-miR-1226-3p
